Cell type: Stem cells, Liver
Species: Homo sapiens
Database: singleCellBase
Papers: Single-cell analysis reveals cancer stem cell heterogeneity in hepatocellular carcinoma
Tissue: Liver

Markers, PMID 29315726 (1):
- NANOG (Nanog homeobox)
